Organism: Danio rerio
Source: FishEnrichr library Phenotype GeneRIF
Set type: genes linked to the term through PubMed papers that mention both

Genes (9):
actn3a, fras1, frem1a, frem1b, frem2a, frem2b, frem3, kat6a, rnf2

Set: pharyngeal musculature
